GOBP_ESTABLISHMENT_OR_MAINTENANCE_OF_MONOPOLAR_CELL_POLARITY
Homo sapiens, MSigDB 2026.2.Hs, GO biological process

establishment or maintenance of monopolar cell polarity

Exact source: GO:0061339

Members (14):
- CAMSAP3 (calmodulin regulated spectrin associated protein family member 3)
- CARMIL2 (capping protein regulator and myosin 1 linker 2)
- CDC42 (cell division cycle 42)
- FOXJ1 (forkhead box J1)
- FSCN1 (fascin actin-bundling protein 1)
- MSN (moesin)
- MYO9A (myosin IXA)
- NHERF1 (NHERF family PDZ scaffold protein 1)
- OPHN1 (oligophrenin 1)
- PATJ (PATJ crumbs cell polarity complex component)
- RHOA (ras homolog family member A)
- SCRIB (scribble planar cell polarity protein)
- SH3BP1 (SH3 domain binding protein 1)
- SYNE4 (spectrin repeat containing nuclear envelope family member 4)
